Organism: Rattus norvegicus
Source: Gene Ontology annotations
Aspect: biological process
Evidence codes: IBA biological aspect of ancestor; IEA electronic annotation; ISO sequence orthology; ISS sequence or structural similarity

Genes annotated directly (8):
- C1qbp (complement C1q binding protein): involved in, ISS; IEA; ISO
- Dhx58 (DEXH-box helicase 58): involved in, IBA; IEA; ISO
- Gpatch3 (G patch domain containing 3): involved in, IEA; IBA; ISO
- Nlrx1 (NLR family member X1): acts upstream of or within, ISO | involved in, IBA
- Nploc4 (NPL4 homolog, ubiquitin recognition factor): involved in, ISS; IEA; ISO
- Rnf125 (ring finger protein 125): involved in, IEA; ISO
- Sec14l1 (SEC14-like lipid binding 1): involved in, IBA; IEA; ISO
- Ufd1 (ubiquitin recognition factor in ER associated degradation 1): involved in, ISS; ISO

GO term: negative regulation of RIG-I signaling pathway
Any process that stops, prevents, or reduces the frequency, rate or extent of the RIG-I signaling pathway.
Identifier: GO:0039536
Synonyms: negative regulation of DDX58 signaling pathway; negative regulation of retinoic acid inducible gene I signaling pathway; negative regulation of RIG-I signalling pathway
Parent terms: is a negative regulation of cytoplasmic pattern recognition receptor signaling pathway; is a regulation of RIG-I signaling pathway
Regulates: negatively regulates RIG-I signaling pathway
